Relations of Homo sapiens FAM170A in curated interaction databases, through Pathway Commons

FAM170A interacts with CAMK2B (BioGRID) [PMID 33961781]; CSNK1A1 (IntAct/BioGRID) [PMID 26186194, 28514442, 33961781]; CSNK1A1L (IntAct/BioGRID) [PMID 26186194, 28514442, 33961781]; ESS2 (IntAct/BioGRID) [PMID 26186194, 28514442, 33961781]; LMNA (BioGRID) [PMID 33961781]; MIER1 (IntAct/BioGRID) [PMID 26186194, 28514442, 33961781]; NDC80 (IntAct/BioGRID) [PMID 28514442, 33961781]; QSER1 (IntAct/BioGRID) [PMID 26186194, 28514442, 33961781]; RPSA2 (BioGRID) [PMID 33961781]; SPC24 (IntAct/BioGRID) [PMID 26186194, 28514442, 33961781]; SPC25 (IntAct/BioGRID) [PMID 26186194, 28514442, 33961781]; TRIM27 (BioGRID) [PMID 26186194, 33961781]; USP7 (IntAct/BioGRID) [PMID 26186194, 28514442, 33961781]; VAPA (IntAct/BioGRID) [PMID 26186194, 28514442, 33961781]; VAPB (IntAct/BioGRID) [PMID 26186194, 28514442, 33961781]; ZFPL1 (BioGRID) [PMID 33961781]; ZNF358 (IntAct/BioGRID) [PMID 26186194, 28514442, 33961781]; ZNF703 (BioGRID) [PMID 26186194].